# hyperalphalipoproteinemia 1

Organism: Danio rerio
Source: Alliance of Genome Resources disease annotations
Evidence codes: IEA electronic annotation

A cholesterol-ester transfer protein deficiency characterized by elevated levels of alpha-lipoprotein in the blood that has material basis in heterozygous mutation in the CETP gene on chromosome 16q13.

Associated genes (1):
- cetp (cholesteryl ester transfer protein, plasma): implicated via orthology, IEA based on CETP (Hsa)

Identifier: DOID:0111369
Synonyms: CETP deficiency; CETP-RELATED CONDITION; HALP1
Parent terms: is a autosomal dominant disease; is a cholesterol-ester transfer protein deficiency
